Organism: Homo sapiens
Source: Rat Genome Database disease ontology annotations
Evidence codes: IAGP association of genotype and phenotype

Genes annotated directly (1):
- YARS1 (tyrosyl-tRNA synthetase 1): IAGP from ClinVar; IAGP from OMIM; IAGP from ClinVar PMID:25741868; 1 more

Disease: Infantile-Onset Multisystem Neurologic, Endocrine, and Pancreatic Disease 2
An autosomal recessive multisystemic disorder characterized by cholestatic hepatitis, poor feeding associated with poor overall growth, and hypoglycemia apparent from infancy. Caused by homozygous or compound heterozygous mutation in the YARS1 gene on chromosome 1p35. (OMIM)
Identifier: DOID:9000988
Synonyms: IMNEPD2
Parent terms: is a Infantile-Onset Multisystem Neurologic, Endocrine, and Pancreatic Disease
